Organism: Sus scrofa
Source: Gene Ontology annotations
Aspect: cellular component
Evidence codes: IEA electronic annotation

Genes annotated directly (2):
- IL2RB: part of, IEA
- IL2RG: part of, IEA

GO term: interleukin-15 receptor complex
A protein complex that binds interleukin-15 (IL-15) and that consists of, at a minimum, an interleukin, an alpha, beta and gamma chain as well as optional additional kinase subunits. The alpha chain is unique to binds IL-15 while it shares the beta chain with the IL-2 receptor and the cytokine receptor common gamma chain with multiple interleukin receptors.
Identifier: GO:1905543
Synonyms: IL-15 receptor complex; IL-15-receptor complex; IL15 receptor complex; IL15-receptor complex; interleukin-15-receptor complex
Parent terms: is a signaling receptor complex
